Disease: ABeta amyloidosis, Italian type
Species: Homo sapiens
Database: Orphanet rare diseases and associated genes
Description: A form of hereditary cerebral hemorrhage with amyloidosis characterized by an age of onset of 50 years of age, dementia and lobar intracerebral hemorrhage. This subtype is due to a mutation in the APP gene (21q21.2), encoding the beta-amyloid precursor protein. This mutation causes an increased accumulation of amyloid-beta protein in the walls of the arteries and capillaries of the meninges, cerebellar cortex and cerebral cortex, leading to the weakening and eventual rupture of these vessels.
Identifier: ORPHA:324713
Parent terms: is a Hereditary cerebral amyloid angiopathy

Associated genes (1):
- APP (amyloid beta precursor protein): disease-causing germline mutation(s), PMID:20697050
